# neutrophil

Organism: Sus scrofa
Source: TISSUES (Jensen lab), knowledge channel; confidence from 1 to 5
Aspect: BrendaTissueOBO

A granulocyte that is the chief phagocytic white blood cell of the blood.

Genes annotated directly (3):
- PIK3CG (phosphatidylinositol-4,5-bisphosphate 3-kinase catalytic subunit gamma): confidence 4, UniProtKB-RC
- AZU1 (azurocidin 1): confidence 4, UniProtKB-RC
- PIK3R5 (phosphoinositide-3-kinase regulatory subunit 5): confidence 4, UniProtKB-RC

Identifier: BTO:0000130
Parent terms: is a granulocyte; is a phagocyte
